Gene list: H3K4me3 DMSO
Species: Homo sapiens
Database: Enrichr library Enrichr Users Contributed Lists 2020
Set type: gene lists contributed by users
Resource: https://maayanlab.cloud/Enrichr

Genes (513):
ABCA7, ABT1, ACP2, ADAM15, ADAMTS3, ADAP1, ADCY5, AGO2, AGPAT3, AGPAT4, AGRN, AGTPBP1, AGTRAP, AHSG, AK9, AKIRIN2, ALG1, ALG1L2, ALOX5AP, ANAPC13, AP5Z1, APC2, ARHGEF19, ARHGEF2, ARID1A,
ARL10, ARMC8, ASIC4, ASPHD2, ATP6V1D, ATPAF1, ATRNL1, AZIN2, BAHCC1, BCAS2, BDNF, BEGAIN, BHLHE23, BMP6, BNC2, BTN2A1, BTN2A2, BTN2A3P, CABLES2, CACNA2D3, CAPN5, CAPN7, CAPZA2, CARD10, CARF,
CASP9, CASZ1, CBX8, CCDC7, CCDC71, CCDC77, CCNB2, CCNE1, CD34, CD68, CD69, CD82, CD83, CD8B, CD8B2, CDC20, CDK2, CDKN1C, CELF2, CENPF, CEP250, CFAP126, CFAP99, CFLAR, CHD2,
CHDH, CHMP1B, CHRM4, CIC, CIRBP, CKS2, CLDN7, CLIC1, CLN6, CLN8, CLPSL2, CMAHP, CNKSR3, CNOT11, COL23A1, COMP, COPS5, CORO6, COX8A, CPNE1, CPPED1, CREG2, CRIP2, CRISPLD1, CRY1,
CSMD2, CTIF, CYB5R3, CYB5R4, CYP26B1, CYP2E1, CYS1, DAZAP1, DCHS2, DCPS, DDX39A, DEK, DENND3, DGCR6, DGCR6L, DGKB, DHCR24, DHX9, DIP2A, DNAJB6, DNLZ, DRAP1, ECT2, EDEM2, EDEM3,
EEF1A1, EEF1A1P5, EEF2, EIF1AD, EIF1AX, EIF1AY, EIF3B, EIF4E3, ELF4, EMID1, EPC2, EPN3, ERMP1, ESYT2, ETS2, EXOC1, EXT1, EYA3, F2R, FABP6, FAM110A, FAM110B, FASTKD1, FAXC, FBRSL1,
FCGR2A, FCHO1, FER1L4, FER1L5, FEV, FGFRL1, FHIT, FHL2, FILIP1L, FLNC, FLRT2, FOSB, FOXO6, FPR2, FPR3, FRRS1, FRYL, FUBP1, FURIN, FXYD5, GABBR1, GADD45A, GAL3ST4, GATC, GINS3,
GLDC, GLI2, GLRA3, GMNN, GNAI2, GNAI3, GNG8, GORAB, GOSR1, GRAMD4, GRWD1, GTF2H4, GTF3C3, GTPBP3, HADHA, HAUS6, HAX1, HBS1L, HCN4, HDC, HES5, HIVEP1, HS6ST3, HSF1, HSPA14,
IL1B, IL7, INF2, INHBA, INO80B, INPP5B, INTS4, ITPRIP, JMJD4, KANSL1, KATNA1, KAZN, KCNIP3, KCNS1, KCP, KCTD5, KHSRP, KIAA1217, KIF20A, KIF21B, KIF2B, KISS1R, KLF2, KLHL33, KNSTRN,
KPNA3, KRR1, KSR1, LARP1B, LCN15, LCP2, LENG9, LHX2, LHX6, LIMK1, LNP1, LRTM2, LSM4, LTBP3, LTF, MACF1, MAGIX, MALAT1, MAP3K4, MAP6, MAPRE2, MAST3, MDFI, MECR, MED18,
MED28, METTL25, METTL4, MFSD6, MIR10A, MRE11, MROH1, MRPL15, MRPL3, MRPS11, MRPS22, MRPS23, MS4A1, MTIF2, MTPAP, MTRF1L, MYCBP, NAA16, NASP, NBEAL2, NCF4, NDNF, NDST3, NDUFA9, NDUFAF4,
NDUFC2, NDUFC2-KCTD14, NEMF, NEU3, NEUROD2, NFAT5, NFE2, NFIB, NGFR, NKIRAS2, NME7, NOP14, NPLOC4, NRAS, NSRP1, NSUN4, NSUN6, NUP35, OAZ1, OCA2, OPCML, OPRK1, OR10J3, OR2W3, PABPC1,
PABPC3, PALLD, PARD6G, PAX5, PCNP, PCP4L1, PDCD11, PDE8A, PDGFC, PDHB, PDZD8, PERM1, PEX13, PGF, PHF10, PHF7, PHGDH, PICALM, PIGM, PIK3CB, PIM1, PKDCC, PKIA, PKMYT1, PLD2,
PLEK, PLEKHA5, PLEKHH3, PMP22, POGLUT1, POLG2, POMC, PPIP5K2, PPM1D, PPP1R10, PPP2R1B, PPP3R1, PPP6R1, PRDM2, PRICKLE1, PRIM2, PRNP, PRRT4, PRUNE2, PSIP1, PSMA1, PSMA4, PSMB1, PTPN11, PUM3,
PWWP2B, PYROXD1, RABGGTB, RACGAP1, RAD54L, RANBP2, RAP1GAP, RARS2, RASL11B, RBM38, RCL1, REV1, RHBDF1, RHBG, RHOH, RHPN1, RIN2, RNF220, RNF4, ROBO3, ROCK1, RPA2, RPL38, RPL7L1, RPN1,
RPP14, RPS10, RPS6, RPS6KA2, RPSA, RPSA2, RRBP1, RUNX1T1, RYBP, SAMD4B, SASH3, SBNO2, SCAMP2, SCRT2, SEC61A1, SEC61G, SEMA6B, SERINC1, SET, SETD5, SETSIP, SF3B6, SFPQ, SH3GLB1, SHB,
SIM2, SIPA1L3, SIX2, SLA2, SLC24A2, SLC25A12, SLC25A37, SLC27A5, SLC2A14, SLC2A3, SLC35D1, SLC40A1, SLC48A1, SLCO3A1, SMAD9, SMARCA2, SMPDL3A, SNRNP27, SNRPA, SORBS2, SOS1, SOX21-AS1, SPAG8, SPINT1, SPIRE2,
SQLE, SRGAP2, SRPK1, SRSF11, SRSF3, SSBP3, SSH2, STAMBP, STARD13, STX16, SUPT4H1, TAB2, TAP2, TBC1D16, TBC1D30, TBC1D8, TCF12, TDRD3, TESPA1, TEX44, TGFB1, TIMM21, TLK1, TLL2, TMBIM1,
TMEM101, TMEM177, TMEM191B, TMEM191C, TMEM221, TMEM234, TMPRSS13, TNFRSF9, TNKS2, TNS1, TP53BP2, TP73, TPR, TRIM36, TRMT10A, TRMT44, TSLIG3B, TSPAN11, TSPAN18, TTC21A, TYW2, U2AF2, UBE2L6, UBE2N, UBE2NL,
UBE4A, UHRF2, ULK4, UQCRFS1, UQCRFS1P1, URB1, UST, UTY, VAMP3, VEGFA, WASF3, WASHC3, WDFY4, WDR6, WIPF2, WIPI1, WIPI2, WNT2B, WRNIP1, XPOT, XXYLT1, YDJC, ZBTB16, ZBTB7A, ZDHHC20,
ZDHHC21, ZMYM4, ZNF184, ZNF207, ZNF362, ZNF410, ZNF574, ZNF593, ZNF597, ZNF628, ZNF880, ZNFX1, ZPR1
